Organism: Mus musculus
Source: miEAA, GO Annotations indirect mature

microRNAs (1):
- mmu-miR-7b-5p

microRNA set: response to phosphatidylethanolamine (GO:1905711)
